Organism: Homo sapiens
Source: miEAA, NPInter precursor

microRNAs (6):
hsa-mir-196a-2 hsa-mir-99b hsa-mir-99a hsa-mir-222 hsa-mir-98 hsa-mir-24-1

microRNA set: NONHSAG041985
